Disease: Partington syndrome
Species: Rattus norvegicus
Database: Rat Genome Database disease ontology annotations
Description: A syndrome characterized by intellectual disability, focal dystonia of the hands and dysarthria.
Identifier: DOID:14744
Synonyms: mental retardation-dystonic movements-ataxia-seizures syndrome; MRX36; MRXS1; Partington X-linked mental retardation syndrome; PRTS; Russell-Silver-Like Syndrome with Skin Pigmentation
Parent terms: is a syndromic X-linked intellectual disability; is a X-linked recessive disease; is a pigmentation disease; is a visual epilepsy; is a Ataxia
Evidence codes: ISO sequence orthology

Genes annotated directly (1):
- Arx (aristaless related homeobox): ISO from CTD; ISO from OMIM; ISO from ClinVar PMID:16235064; 1 more
